Organism: Caenorhabditis elegans
Source: Alliance of Genome Resources curated wild-type expression

Genes expressed here (31):
- sur-2 (Mediator of RNA polymerase II transcription subunit 23): (Nematoda Life Stage, in situ reporter) PMID:7557379
- apx-1 (Anterior pharynx in excess protein 1;Delta-like protein;EGF-like domain-containing protein): (Nematoda Life Stage, in situ reporter) PMID:14960273
- mir-84 (ncRNA): (Nematoda Life Stage, in situ reporter) PMID:15766527
- lin-25 (Protein lin-25): (Nematoda Life Stage, immunohistochemistry) PMID:9806929
- egl-18 (Putative transcription factor egl-18): (Nematoda Life Stage, in situ reporter) PMID:14975731; (Nematoda Life Stage, in situ reporter) PMID:12399309
- cwn-2 (Protein Wnt-2): (Nematoda Life Stage, in situ reporter) PMID:16930586
- eps-8 (SAM domain-containing protein;SH3 domain-containing protein): (Nematoda Life Stage, immunohistochemistry) PMID:16688213; (Nematoda Life Stage, in situ reporter) PMID:16688213
- hst-2 (Heparan sulfate 2-O-sulfotransferase hst-2): (Nematoda Life Stage, in situ reporter) PMID:15671174
- dsl-1 (Delta-like protein dsl-1): (Nematoda Life Stage, in situ reporter) PMID:14960273
- ddb-1 (DNA damage-binding protein 1): (Nematoda Life Stage, in situ reporter) PMID:17145765
- ZK795.3 (Brix domain-containing protein ZK795.3): (Nematoda Life Stage, in situ reporter) PMID:15877817
- eor-1 (C2H2-type domain-containing protein;Zinc finger protein): (Nematoda Life Stage, in situ reporter) PMID:12130541
- daf-12 (Nuclear hormone receptor HR3;Nuclear hormone receptor family member daf-12): (Nematoda Life Stage, in situ reporter) PMID:10859169
- egl-20 (Protein Wnt): (Nematoda Life Stage, in situ reporter) PMID:16930586
- vang-1 (Vang-like protein): (Nematoda Life Stage, in situ reporter) PMID:18724937
- cdf-1 (Cation diffusion facilitator family protein 1;Zinc transporter 1): (Nematoda Life Stage, in situ reporter) PMID:12015965
- lin-17 (Frizzled-4): (Nematoda Life Stage, in situ reporter) PMID:8804313
- plx-1 (Sema domain-containing protein): (Nematoda Life Stage, in situ reporter) PMID:11959816; (Nematoda Life Stage, in situ reporter) PMID:15936335
- eor-2 (EOR-2): (Nematoda Life Stage, in situ reporter) PMID:12130541
- lin-36 (Protein lin-36): (Nematoda Life Stage, in situ reporter) PMID:10393123
- mom-2 (Protein mom-2): (Nematoda Life Stage, in situ reporter) PMID:16930586
- ect-2 (Protein ECT2): (Nematoda Life Stage, in situ reporter) PMID:16170304
- smp-1 (Sema domain-containing protein;Semaphorin-1A): (Nematoda Life Stage, in situ reporter) PMID:15936335
- dre-1 (F-box domain-containing protein;F-box protein dre-1): (Nematoda Life Stage, in situ reporter) PMID:17336909
- let-765 (Protein strawberry notch homolog): (Nematoda Life Stage, in situ reporter) PMID:20230814
- cki-2 (Cyclin-dependent kinase inhibitor domain-containing protein): (Nematoda Life Stage, in situ reporter) PMID:19597327
- lag-2 (Protein lag-2): (Nematoda Life Stage, in situ reporter) PMID:14960273; (Nematoda Life Stage, in situ reporter) PMID:21596897
- alx-1 (Apoptosis-linked gene 2-interacting protein X 1): (Nematoda Life Stage, in situ reporter) PMID:16236769
- sel-2 (Putative neurobeachin homolog): (Nematoda Life Stage, in situ reporter) PMID:17215302
- egl-17 (uncharacterized protein): (Nematoda Life Stage, in situ reporter) PMID:14752159; (Nematoda Life Stage, in situ reporter) PMID:12710960
- syg-2 (Nephrin;Synaptogenesis protein syg-2): (Nematoda Life Stage, in situ reporter) PMID:15035988

Structure: P6.ppa
cell, anterior daughter of P6.pp
Identifier: WBbt:0006991
Parent terms: is a post-embryonic cell
